# forward point velocity variant WBPhenotype:0001716

Organism: Caenorhabditis elegans
Source: WormEnrichr library Phenotypes WormBase 2018
Set type: genes associated with a phenotype

Genes (56):
- trpa-1 (Ion transport domain-containing protein;Transient receptor potential cation channel subfamily A member 1 homolog)
- egl-4 (cGMP-dependent protein kinase;cGMP-dependent protein kinase egl-4)
- unc-3 (Transcription factor unc-3)
- goa-1 (Guanine nucleotide-binding protein G(o) subunit alpha)
- unc-34 (VASP tetramerization domain-containing protein;VASP_tetra domain-containing protein;WH1 domain-containing protein)
- unc-37 (Transcription factor unc-37)
- trpa-2 (Ion_trans domain-containing protein)
- unc-38 (Acetylcholine receptor subunit alpha-type unc-38)
- unc-75 (RRM domain-containing protein)
- T01B6.1 (uncharacterized protein)
- mod-5 (Transporter)
- lev-1 (Acetylcholine receptor subunit beta-type lev-1)
- unc-8 (Degenerin unc-8)
- egl-19 (Voltage-dependent L-type calcium channel subunit alpha)
- daf-7 (Dauer larva development regulatory growth factor daf-7)
- egl-28
- unc-10 (Rab-3-interacting molecule unc-10)
- egl-33
- flr-1 (amiloride-sensitive sodium channel family protein)
- unc-115 (Actin-binding lim zn-finger protein limatin involved in axon guidance)
- nlp-3 (Neuropeptide-Like Protein)
- unc-2 (Voltage-dependent calcium channel type A subunit alpha-1)
- nlp-2 (Neuropeptide-Like Protein)
- egl-32
- unc-1 (Band 7 domain-containing protein;Protein unc-1)
- delm-2 (DEgenerin Linked to Mechanosensation)
- cat-2 (Biopterin-dependent aromatic amino acid hydroxylase family profile domain-containing protein;Tyrosine 3-monooxygenase)
- unc-18 (Acetylcholine regulator unc-18)
- egl-30 (Guanine nucleotide-binding protein subunit alpha)
- unc-7 (Innexin;Innexin unc-7)
- gar-2 (G-protein coupled receptors family 1 profile domain-containing protein;Muscarinic acetylcholine receptor gar-2)
- pcca-1 (Propionyl-CoA carboxylase alpha chain, mitochondrial)
- egl-12
- unc-9 (Innexin;Innexin unc-9)
- sem-4 (Spalt-like protein sem-4)
- unc-26 (Synaptojanin)
- egl-7
- delm-1 (DEgenerin Linked to Mechanosensation)
- syg-2 (Nephrin;Synaptogenesis protein syg-2)
- unc-4 (Homeobox protein unc-4)
- egl-27 (Egg-laying defective protein 27;GATA-type domain-containing protein)
- unc-77 (Sodium leak channel NALCN)
- nlp-8 (SFDRMGGTEFGLM)
- unc-32 (V-type proton ATPase 116 kDa subunit a 1)
- unc-104 (Kinesin-like protein unc-104)
- unc-63 (Acetylcholine receptor subunit alpha-type unc-63)
- unc-76 (MitMem_reg domain-containing protein;UNC-76)
- egl-20 (Protein Wnt)
- vab-7 (Homeobox protein vab-7)
- flp-18 (SVPGVLRF-amide 3)
- T10A3.5 (ncRNA)
- unc-40 (Netrin receptor unc-40)
- T10A3.2 (ncRNA)
- daf-5 (Ski protein homolog)
- unc-42 (Homeobox protein unc-42)
- ins-28 (INSulin related)
